Organism: Rattus norvegicus
Source: miEAA, miRBase Seed family mature

microRNAs (1):
- rno-miR-3586-3p

microRNA set: UACUAGA
